Organism: Homo sapiens
Source: Harmonizome dataset JASPAR Predicted Human Transcription Factor Targets 2025
Set type: transcription factor
Association: target gene-transcription factor associations predicted using known transcription factor binding site motifs
Measurement: association by computational motif search

Genes (2500):
CIMAP1A H4C15 SLC39A13-AS1 KRTAP2-2 KRTAP2-3 DRC3 TOM1L2 LAMP1 H3C7 PPP2R3B MLXIPL BRK1 DUSP12 FTHL17 BARHL2 ZNF212 DVL1 MOGAT1 NRK FAM131A PKMYT1 H2AC11 HIPK4 FOXS1 VMAC
PRRT1B PPAN-P2RY11 SMN2 SMN1 SPRYD7 NOXO1 CCDC25 DTD1 LCE1A FAM174C AGRP FAM90A26 SSTR5 ZP4 TUBG1 SMIM10L2B TUBB ANXA8L1 NPIPA2 GOT2 REXO2 FAM25G ROPN1B RBPJ CCNYL1
RAB5A EFHB NOC4L FKBP14 HSFX1 FAM236C PRKCSH PRR20E GNB4 NEURL3 ASPSCR1 MAFG SPDEF LDOC1 RHBDL1 CGB1 TMED7-TICAM2 ZNFX1 KYAT1 MAPK8 METTL17 CYB561D1 MSH2 GLT6D1 OR6B2
CLEC4D ANKRD34B UNC13D KCTD11 FBXO32 WDR90 ERN1 C5AR1 KRABD5 TSPAN18 OLFML2B RNF7 NUTM2F ARMS2 RSL24D1 ITIH3 PCDHB16 PFKL RNASE12 RPS27A TGM6 LNX1 WIPF2 MX1 BCAP31
KCNIP3 MRPS34 PTPN5 PCSK1N SCYGR10 MSANTD3-TMEFF1 ALPK3 FBXL6 HOOK3 SMOC1 SNRPD2 VDAC2 ACR VSTM4 MPZ SAA2 EEF1AKMT3 ERC2 SLC38A1 NICN1 CA5A SLC30A5 RPS9 RNASEK SPDYE8
DMAP1 RAB39B AKR1B10 ZIM2 PEG3 LHB DCAF7 DNPEP MIA3 NSD1 C5AR2 ACHE KCNU1 SUV39H1 TMEM184A ARRDC2 DDX51 SEC24C ARMCX1 NPIPA8 DNAH14 H2AC14 H2BC14 CTSD RBM15B
TMEM214 TBPL1 CCDC136 UCN3 USP17L8 SLC25A23 DDX17 MEA1 TWSG1 GIGYF2 CEP290 TMTC3 STARD8 GAS2L3 PAGE5 GOLPH3 EPB41 IST1 CENPS-CORT CACUL1 BCL11B E2F4 EMC8 CDKN1B UCP3
ADCY8 DESI2 EXTL2 SLC30A7 RGL4 ECD NOP58 ASB8 NODAL NKD2 OR2T6 SNU13 CCDC191 H2BW1 NKX2-6 ACE CCDC88B SLC25A42 BICDL1 MMAB CGB8 CGB3 SNX21 TNNC2 DCAKD
PRAMEF5 ZNF500 CFAP99 HBP1 PRR23D2 FRRS1L CRB2 VAMP7 KANSL1 GPR135 AKAP14 COPG1 FOXD4L3 CCDC90B PHYKPL FRMD8 ZNF467 TREML2 AMDHD2 WDR73 RNF38 LINC02762 CXCL17 CDO1 NPIPB11
NPIPB12 ERVH48-1 TPPP2 KRTAP24-1 RRAD CLIP2 USP17L10 FOSL1 NEURL2 KRTAP29-1 WBP1L CCNO KRTAP10-1 MOCOS PLPP2 MPHOSPH9 NBPF3 GFER BNIP2 PVALEF SGPP2 EEF1A2 ZNF367 PYDC2 TRIB3
SLC6A11 MOBP NTN3 MED29 PAF1 UBE2Z GNL2 WDR82 NAPRT USP48 KLKB1 TRAM1 NF1 INAFM2 ACTR1B BAG5 RPS8 MICAL3 PNMA8C UPK3B CAPN8 MANBAL HPS5 EMCN CUL2
GEMIN8 APAF1 IKBIP FCHSD1 EIF4A3 RAB26 RNF224 DHRS1 NOP9 SPNS1 PPID SF3A2 HOOK2 USP17L1 CTTN PHF8 ZAP70 EXOSC4 RAB28 PODXL FA2H CDH15 MRPL40 CCDC154 TDRD9
RFLNA SDR42E1 USP32 CAVIN2 PLTP TMEM278 WASHC2A CSAG3 CXCL6 RPS6KC1 QSOX1 UQCRFS1 CENPX SLC25A36 KRT75 TMEM131 POMGNT1 PTPN12 OR9A2 RAB21 ATG3 KIF26B HTRA1 ARMCX5-GPRASP2 DUT-AS1
KDM5B PRMT8 TSPAN32 EIF3H SKAP1 MRPL43 HEBP1 BACH2 WFIKKN1 SYCP3 HAUS1 ATP5F1A AARD LATS2 ZNF160 MLXIP AVPI1 CD160 RSU1 OTUD6A TMEM128 ANO9 FPGT FPGT-TNNI3K UBE2L3
RASSF2 GRPEL1 MAEA CRYGB NEK10 APLNR PYDC1 YTHDC1 SLC23A1 DOK7 ZBTB48 TCF23 CEACAM18 VTA1 PDK4 TELO2 PPP3CA LEPROT IL3RA GTF2F1 MTMR9 AADACL3 BCL7C FOXD4 MISP
PRPF6 BORA NDUFA13 TSSK6 APEX2 SYCE3 DHDDS SYSRN ELOVL5 DDIT4 CKMT2 ROCK1 BICD1 DCLK3 ENPP5 ZNF843 KCNE4 OR2S2 INSYN2A PSMG2 SPIRE1 NANOS1 PRMT2 MIF4GD CCNL2
HIP1R KCNA6 LRIG3 BEND6 OOEP TRPT1 EDEM2 ATP5MJ H2BC4 EML4 MESP2 BMP3 ENTHD1 SOX6 NRSN2 SPAM1 ARMC3 C1QTNF1 ARFRP1 UBC SACK1H CATSPERQ PDPK1 LY75-CD302 GRID1
CD99 MAFK PDF BRS3 RNASEL OPLAH P3H3 OR6B3 CRKL AFG3L2 ADAT3 POLI DUSP2 CCDC166 TEN1 LHX5 OLIG3 PURA MCFD2 LINC02893 HAMP PLAU FANK1 DHX32 LSM8
CALU ZC3H18 EMC10 HELT LIMK1 PRUNE2 GTF2A1 AMN1 CLDN3 EDC3 PLEKHA8 MAPRE2 MARCHF6 ENTPD7 PHF20L1 RORC NR4A3 LCK CARD10 SND1 MAGEB5 RLBP1 IFITM1 SH2D3C VCX2
VCX3A MREG SYP LRRD1 GTF2IRD2B YTHDF3 GNB2 HLA-DOB CALCR ZBP1 TPTE2 ACACB KCNK3 COPS5 KCTD12 MARVELD1 MBD3L4 MBD4 TLCD4 DOCK3 ITIH2 TTLL10 TSLIG3A KRT19 DDX19A
ABCC3 CBFA2T3 DNASE2B ATP1B2 RDH12 BOC SLC9A9 CNOT2 VIT APMAP USP17L7 RECK USP17L3 AFF2 MYO18A IZUMO2 TPRA1 PLS3 ZNF563 CIMAP1D CDK18 GPR142 LIN52 STEEP1 ERLIN2
CNPPD1 OR52I2 SDF2 TLCD4-RWDD3 RNASE13 MED9 BMP8A GPR101 ZNF681 PTGES3L-AARSD1 PTGES3L RUNDC1 RMC1 RIPPLY1 DNAJC25 DNAJC25-GNG10 RPL10L DHX40 STUB1 ZDHHC18 IKZF4 GTF2F2 AFF4 NCR3LG1 KIF25
SCAF11 FITM2 EIF3K MAP4K1 RFX3 ZBTB37 RNGTT UGT8 RNF223 BCL2L13 KRT6C SRRM2 SLC12A2 CHSY1 GTF3A TBC1D20 P2RX6 PRB2 COMMD8 SFPQ ATOSB AMZ2 FAM237B CFAP251 ALOX12B
HOMER2 WWC2 MCOLN1 CUL5 PYGO1 CCDC110 CLDN5 NUDT8 EBAG9 PSMA3 HSD17B7 CLTC DERL3 NUP98 PGAP2 ORMDL3 ENOX1 SUSD4 UBE2O OR4D6 CCDC116 CCT6B MLEC NKIRAS1 TMPRSS9
RNF225 CIART RNF44 SEC14L1 ARFGEF2 CCDC27 PFKFB3 CD7 FAM149B1 PCBP2 OR4F21 LRP11 MANF CD24 SYNPO2L ZHX3 SLC35F4 LHFPL5 RABGAP1 MAGEA6 EVC2 ZNF385B RINL OCLN RNF207
ERN2 TMED9 CCDC194 PRKG1 TNFSF11 LIPK NCF4 PDZD2 ODF4 NIF3L1 MZF1 PIK3IP1 H2AC19 ATF5 NCAN PTGES2 FAM180A SOX15 STC2 RUNX1T1 FMC1-LUC7L2 SEC14L6 RBL1 LENG8 RTF2
LRIF1 DNAH9 HNRNPH3 MUSK POLR2M IGFBP7 PGRMC1 GLRB TLE1 CIB4 ARHGEF17 HECA EPS8L3 TXLNG GAPDHS JCAD NEUROD6 OR52E1 LCN12 SPICP3 ZNF586 GALC POLG2 ENPP2 DERL1
TMEM183A CATSPERE SLC48A1 GOLGA3 ZNF841 ZNF432 ITGA7 BLOC1S1 FLII LRPPRC NXF1 CDH13 NPRL3 CLASRP SLC35F5 CEACAM16 DCAF12L2 EIF4B GRPR OR6X1 GFPT2 LCN10 CLCNKB GRAMD1A PRDX5
DHX35 CETN1 NDUFB11 YWHAB BCL2L1 MON1B HEBP2 MPV17 PRAF2 SCARB1 ATAD3B KRTAP4-4 OR5C1 CD8A LEMD3 SPATA46 C1QL2 EEF2KMT CDC5L TM2D3 PSPN NUPR2 BTBD3 HNRNPF PUS10
AZIN2 LRRC37A3 SNN PNPO ALK TPGS2 KCTD6 NPIPB7 MYC FAM156A FTCD NUDT14 SLC51A ZDHHC19 SFRP1 PRSS57 COL6A2 PCDHB15 ZFAND5 RASSF10 TTC32 NFAM1 MSANTD2 TCAP FAM187A
LRRN4 SLC35E1 SETD7 EN2 MUC1 SLC25A31 PLEK2 UTS2 KLK9 PNMA6F MINDY4 LAPTM5 SLC35G6 MRPL48 SSX4B PEF1 CEP15 ANKS1A TAF11 BSX DENND5A SLC43A3 CAMTA1 RPS6KA1 GPIHBP1
SLC35E3 ZNF83 RNPEPL1 MSANTD1 SLCO6A1 TREH CKAP4 SARAF TBC1D28 SHMT2 WASHC3 ITIH1 TIFAB PAPLN DLG1 ORAI2 TNPO2 DUSP14 FES PLAUR FAM187B H3C13 DHX16 MYO1G C4BPA
LAMTOR5 PXDNL DMRT1 IPO5 POLR3D THAP7 SERPINB13 XPNPEP3 CPNE2 ABHD8 SSX1 COA8 S100A9 CMC2 CERS6 SARS2 PTPRM WNK2 TSHZ1 SLC5A5 ERGIC2 USP36 USP17L2 VDAC3 UBE4A
TCTN1 CASP6 CDADC1 ZNF783 DEFB1 GPATCH1 BTBD19 OXER1 DDA1 HTR1A FZD9 LENG1 PFN1 TRUB2 GARIN6 PDPR MYOCOS RABAC1 WIPI2 AP1G1 WDFY2 SLC35F6 CENPA FOXD4L4 ESCO1
TBCEL LINC02854 TEX50 TMEM233 SAR1A NDUFB1 GOPC MACO1 ELOF1 SLC25A32 UBXN2B HOXA5 MARCHF1 KCNK9 ADAM19 ZFP41 STING1 USP17L4 TSPYL2 RANBP1 PIWIL1 GPR32 RANBP2 MICA KLF4
MMP24OS QRFP GPS2 ENTPD6 TEKT2 CT47A7 CT47A4 CT47A3 CT47A2 CT47A1 CT47A9 CT47A8 CT47A6 CT47A5 CT47A12 CT47A11 CT47A10 USP27X MKRN2 CHCHD10 LONP1 CATSPERD SPANXA2 HNRNPCL4 ID2
TMSB15C CDCA7L TRAF3 DGCR6L FARP1 CREM KANK1 SGSM3 RPRD2 CLEC3B ANKRD6 COX7A1 PTX3 NADSYN1 PRAMEF33 COLQ SLC25A37 PABIR2 TUBA3C MAGEB3 CA6 KCNJ6 CLINT1 CD180 CHTOP
CPSF1 TYSND1 HELLS DPEP3 CLXN DHRS12 TBC1D15 GPN3 EMD EFHD1 CILP CLCF1 TOGARAM1 HSBP1L1 LRRC8A ERO1A FAM219A PHYHIPL PDGFRL KRTAP12-4 LAGE3 FGF6 SRSF3 KCNK13 PRAMEF15
TMEM150C CLEC11A ABHD6 SAFB OVCH1 TMEM116 PAQR9 U2SURP CFAP61 TBCK ZXDA P2RX1 MRPL3 FABP7 ZBED11 DDX27 LSM14A GNPDA1 SYNJ1 OR2T34 HID1 TXNDC12 RLIM SLC35A3 SELENOV
THRA CRTC3 KCNG3 MAGEB4 AQR BEST4 KHDC1L CEBPZ NDUFAF7 PMEPA1 OSMR SORCS1 SIN3B RIBC2 SMC1B ACOD1 APOC2 B3GAT1 SART1 PPARD HYOU1 STIL BTG3 FXYD4 HTR3C
CCN4 MMUT HMGCL MRPL9 TEX13D RAB27B KCNE1 CNIH1 STXBP6 SLC5A8 WASHC2C ANKUB1 SBDS RSPH10B2 GNAL NFYB KXD1 PROM1 CWH43 PIDD1 MARCHF8 PYCR1 UFSP2 CFAP96 ADAM32
SBK1 SEC22B PUM3 TPSAB1 SSMEM1 NANP ARL2BP AXDND1 CANT1 QTRT2 APOA4 INTS6 PLA2G5 EIF4G1 NDRG4 NAT16 SLC26A4 PGPEP1 OR10AD1 UBE2Q2 RASSF7 SPAG7 PSME1 GMPPB COMP
CTSZ IL21R RCE1 RB1 ARMC6 A1BG FAM20C IER3IP1 ISLR MED26 PLPPR2 RAB3GAP2 DHRS7B GSDMA WDSUB1 OR11H6 POLR3K SNRNP25 OR13J1 TTLL7 RNF139 ZNF655 KBTBD8 PPEF1 SF3B2
OCM SRMS ANKRD42 DERL2 SIK3 URM1 TEX261 TFPI2 ARRDC1 PSD3 KDM6B FCN3 EIF2B5 ACAD10 HRK SLC4A8 ACSL4 GSTP1 IL13 PIGF TRIM73 EMP1 MAGI2 RELB PF4V1
SLC71A1 PPIL2 KCNH8 UBE2R2 GNA13 RAPSN RAPGEF2 TRABD TSKU PTPMT1 AP2A2 SEC31A CLUH CCDC187 LRBA BLTP1 RB1CC1 FAAP100 SLC15A4 ISCA1 ATAT1 GNG10 TBC1D10A MEF2D ERGIC3
HOXC8 PRAMEF17 ZMYM1 SLC45A4 UBL4A TEF CD200R1L RCC1L KRT78 CDNF ILF2 HPD ADAMTS5 PLA2G2D CCL27 EFCAB8 RNF228 ACSF3 HSPD1 SGSM2 THRB KIR2DL4 SELPLG SPAG1 TNK2
LIPJ DUS1L GOLGA7 DPEP2 KANTR ZNF135 ORMDL2 FUS LSM10 POTEF NUDT1 MRM2 RNPC3 KISS1 ARHGEF10L TRPC5OS IL34 EPS8L2 TSSC4 MAGED4 GSDME ETFRF1 CT47B1 STK38 GNAT2
FBF1 GNAZ SBNO2 ANKRD62 SLC36A3 PLEKHA7 SPMAP1 CHST4 MPP7 SCYGR5 ZNF749 KLC4 BAX MAGEC3 IGF2BP1 FCRLB NBR1 ACOT12 RBM23 LRRIQ3 HECTD1 HEXIM1 MRFAP1 TMPRSS4 PPP6R3
AP5Z1 CNGA2 ARPC1B PTCHD3 SPAAR COL21A1 CHST8 CLPB ELAVL3 KLHL32 MYH4 TPST2 HOXA4 OR10G2 PIK3R6 MRPL49 FAU FAM90A10 FAM90A19 KIAA0513 FAM24B NMBR ADGRL3 MCPH1 HSPA12B
TBC1D3G TMEM240 RER1 DNHD1 MS4A5 TOPAZ1 NUFIP1 GPALPP1 LONRF3 TMC3 ZMYM6 B4GAT1 RBKS CDAN1 DEFB4A ABCB6 ARGFX VPS25 USP17L30 USP17L28 USP17L5 USP17L29 USP17L26 USP17L27 USP17L25
USP17L11 ADGRE5 TRPV3 PUDP ZNF444 MDC1 TP53TG5 SLC12A6 RCAN2 NUP214 JARID2 MZT1 MTURN TAPBPL GOLGA2 ZDHHC3 RPL15 ARB2A IL12A RASL11B BBOF1 PAM16 ZNF154 CISD3 HS6ST1
HPDL GPRASP2 EMID1 CRADD NIT1 PFDN2 PDE4A NUDT19 GCSAM IL9 NIP7 ADIRF OR6F1 PIKFYVE SCP2D1 KLK15 GAS1 SS18L1 DNM1L PHLDA2 TCHP NEU4 MCM10 CUL7 SEPTIN6
ZSCAN25 SPDYE18 CTC1 CYB5R1 SLC24A4 PPY PACC1 TIMP1 CCM2 RNASEH2A NISCH OR2I1 PPP1R15B PRKAR2A ST8SIA6 ATP5ME KHK ZNF30 ZNF195 ZNF429 POU5F1 UPP1 AOPEP ADAMTS18 LRRC47
IFT43 MEAK7 BORCS6 PPFIA1 PDYN PRKCI REV3L PTCH2 PDS5B MFSD2B FAM81A EXOSC2 FOXR2 DSEL ATXN2L ELF3 ANAPC13 LGALS4 TAF9 AK6 BICDL2 SPINK7 KIAA0825 GOLGA6A PKNOX2
OR10H3 ERBB3 POLK FEM1C TMEM210 RABEP1 POM121C RIN2 MRPS15 TRIM69 TBC1D3K MAP2K5 YIPF6 CENPVL2 SPDYE10 RPL34 FAM91A1 TUG1 MORC2 TTR ADAMTS6 KIF3C CDH17 VPS9D1 OR1G1
ATXN2 SNAP47 EFNB1 GALE KRT14 NIT2 ANKRD36 NDUFA7 DAGLA WASF3 CORO1B PNMA8A ARHGEF37 TARP OR10H1 H2AX PCYT1A NAP1L5 TMEM40 KRTAP7-1 EPC2 BPHL SELE LRRC73 UAP1L1
TAF10 OLFML2A HPN KLHL17 NOC2L CCL28 DCP1B AURKAIP1 SLC9B1 GLYR1 CSDC2 EGFL6 WDR74 NUP43 PADI3 RGPD2 LANCL3 ZNF638 NETO2 PLEKHG4 TRABD2A ZSWIM6 ASIC3 UTRN OR2T11
ARID1B NTN5 RSL1D1 FAM180B OR10A5 S100G FBXO15 MPIG6B ZNF25 H6PD UBN1 LOC101928965 LILRA6 SRL ZNF526 INKA1 CD5L FBXO39 IRS4 TRPM5 KCNQ1 ARMC5 FAM89B GATAD2B MAGEC1
CD300LG ACTMAP GPX4 ATP2A1 HSPA4L RNF227 TSC22D2 RBMY1B RBMY1D GIMAP5 LRRC7 ZPR1 RARS2 ORC3 PRSS8 RALGDS RHOD P4HB ADAM11 TMEM86A AIRIM GJD3 MMD2 ZNRF1 KRT38
ACER1 UBE2B CDKL3 PPFIA4 MED12 OTUB2 CETN2 NSDHL KHDRBS1 CFAP47 QSER1 ZNF276 MARCKSL1 METTL1 ALKBH4 LRWD1 TRMT10C BCR PWP1 PROB1 DENND1C ACSL6 CSE1L EIF3E EMC2
RAI2 NXNL1 KDELR1 NR1H2 GPRIN1 GIMAP8 KRT74 TASP1 WBP2NL ZNF260 SYCE1 ARL8B TBC1D10B MYL11 TIMM50 LSP1 SMIM38 RUBCN TMDD1 FBXW9 H1-7 PSMA6 RPSA2 ASB18 PRMT9
TSPY10 MAB21L4 SKOR2 U2AF2 HINFP TYW3 NDUFA10 HNRNPM B3GNT8 F12 IL33R IL18R1 LENG9 ZNF660 FZD4 FOXF2 ADRA1A EPRS1 GNPDA2 LRRC52 SLC4A3 LPL ZNF219 SRC DENND2A
FNDC3B CELF6 VENTX LMBR1 COX6A1 COQ9 CIAPIN1 KCNQ4 SGSM1 MAGEA2 STAU1 CYSLTR2 NTNG2 BTG2 RASGEF1B NLRP4 OAF CNKSR3 SLC22A31 CLPP TRIM7 WDR87 TMEM35A ATCAY DNAJA4
BOK SPATS1 LMNB2 GID8 PIGG ZNF721 CCDC122 TRAF4 PTTG2 PTGDS IFNA13 ATP8B4 WWP1 MRPS2 CROCC2 TBC1D8B SPATA2L IL17RE TMEM47 MTMR1 AAMP SVIP SCAMP4 BRIP1 STOX1
FOXP2 KRTAP16-1 WDR13 CSRP2 PPP2R2A PNKD JAKMIP1 GGTLC2 FGF18 PRR16 ALDOC KCTD16 YIPF5 CDK16 OR11H1 OR11H12 VPS26C RASL10A CKS1B CBLN1 GSG1L PUS7 OPN1MW3 MIA HIVEP3
XKRX PYGB PCK2 OAZ2 AKR1C3 RPS6KB2 ITGB6 ZMYND12 MRPL12 PEAR1 PXMP2 SLC44A1 PPP1R11 PRKAG1 FSCN1 ATP6V0D1 ISCU OAZ1 JSRP1 GOLGA6L10 SF1 CEP70 BCL2L10 WFDC2 GPHN
TPT1 ZNF3 CAVIN3 TVP23B NAP1L3 SLC1A4 BRDT KDM2B SFRP2 MIS18BP1 IQCB1 GPR176 ARCN1 NLRP7 PPARGC1A ESCO2 ACTRT1 KLK11 RBPJL LOX STIP1 TULP4 FUT3 SYNCRIP ICE2
AGXT PGRMC2 TIMP4 OR10H5 SERPINA10 EIF6 FXYD6-FXYD2 RPL27 MCTS2 BATF2 TMEM219 PLCXD1 PDIA5 UTP18 SH3BGRL3 ALS2 CATSPER2 RRBP1 PDSS2 UBE2J1 PDE11A TIPE3 UBQLN3 FNIP1 TMEM14A
SAXO5 CHCHD2 MOGAT2 AHCYL1 TMEM92 TET1 GARIN5A PLA2G15 SASH3 RFNG THUMPD1 TJAP1 MBD3L2B H2AC12 SSTR2 N4BP2 DPM1 ALDH18A1 RIC8A BET1L CTTNBP2 CARMIL1 BATF3 TIMM10B ARFIP2
B3GAT3 OR56A5 CALN1 EXO5 FHIT IRF2BP1 ZNF91 SYNJ2 VAV1 MMP13 HES2 ESPN ZNF630 EIF5B PJA2 SPDYE11 SPDYE17 SPDYE12 NDFIP2 RAB6A SAP30BP RECQL5 SLC4A2 CDK5 KLHL11
UBB COPS3 ADRA2B NR2E3 TMC5 CDIN1 GRIFIN LAMTOR4 SIX3 CADPS LMAN1 GANC IL1RAPL2 CAPN1 VRK3 TRAIP CFAP20DC TMEM174 UBTD2 PARP3 UMPS FDXACB1 FAN1 KRTAP4-9 LOC100996750
PGBD2 CNOT7 BARHL1 XKR6 ABRAXAS1 PPFIA2 H1-6 MX2 SMIM36 ARFGEF3 DQX1 IL12RB1 ZNF678 DNAJB13 GPR157 IL20RB IL4 COPB2 SPEM2 ZNF70 RHEB CHD7 RRM2 FOXA2 TBX10
PDHB FUT6 JDP2 CLPSL2 DUXA BCL11A IFI44 FAM234B ADH1C FBXO21 ARL4A LPIN1 CD2BP2 RNASE2 PHACTR3 ZNF892 SLC66A2 RAB1A INTS10 RRP7A MIGA2 RGS16 SNRPA ZNF175 GPAM
CYP26A1 RPL35A MAGEA8 H2AC25 H2BC26 RNASE3 CALML5 OXA1L DGAT1 BDP1 TAS2R1 MRPL11 FRMD6 NFX1 TUT1 RFX6 ZXDC SQOR LHCGR NPY4R2 SIRAL2 CFAP77 MCM7 ZBED6 ZC3H11A
LYZL2 ZNF226 RAB22A TESPA1 METTL13 DTX1 MYLK4 PALD1 CAPZA2 MYLK2 XYLT2 PPIL3 FAM161B S100P TBX15 HSPA1A HSPA1L DNAI2 HOGA1 SEC13 SLC10A3 VPS26B SDHAF3 GREM1 MMAA
ARMC9 PNOC RIC8B CEP57 FMR1 ACOT9 DDX54 FAM110A FMNL1 NAPSA ZNF488 GLIPR1L1 FGF23 SLU7 PTTG1 QTRT1 CALM1 BPTF DICER1 CERKL NEUROD1 CUEDC2 LRRTM2 CIPC RPN1
SLC6A7 PDE6C GZF1 ZCWPW2 NEB METTL21A THAP2 CLEC3A BNIP3L SYDE1 C8B THNSL1 MT1G POLR2H FAM181B PFN3 GOLGA8S GOLGA8F NUDT10 B3GALT5 KLF17 PCDH11X VPS18 MAP3K21 FICD
TC2N RECQL KLHL34 ANKRD37 RD3L BLOC1S6 TBC1D23 SLTM TAL2 AWAT1 GAL3ST4 PASD1 VGLL1 PKM RMI2 GRIK3 TTLL4 GOLGA6L22 GOLGA6L25 TEX26 KCNC4 MRFAP1L2 E2F8 UQCC5 ASPNAT
SNUPN DCP2 PLCL2 CSNK1A1L ATP1A2 RFC5 CHD6 CLIC4 MLANA OR51F2 CHPF2 METAP2 KLHL27 CD300LD SIGLEC9 SHANK1 ZNF304 DLL1 YEATS2 APOF IFNK PINX1 TUBGCP3 F7 IL16
KSR1 ZNF513 ZNF559 PJVK ZMYM4 STAT2 CALCB PDE6D GPR83 CEP250 OR10X1 FANCD2 RPS19BP1 RBM33-DT KIF17 ATF7IP2 TYW2 PRPF39 KRT20 SLC39A11 ZFY JUND DCD RHOU WDR6
FAM78A NIPSNAP3B GPX2 HSPB1 FAM47B PILRA NPRL2 CACNA1F CHRND LPAR6 RNF141 OR5F1 SNX2 ASB10 KLLN MLDHR UBE2T NCR1 PIERCE1 DCUN1D1 DPP10 ARFGAP2 CHORDC1 NGLY1 MRAP
MYO3B SCYGR8 LY6D GUK1 TBK1 ING5 ZBTB14 CACNB3 INF2 DUSP4 ARHGAP11B CD247 EXOC7 SMIM29 TM7SF2 POM121L2 TNFRSF4 BPY2B BPY2 DIP2A PLCB3 FGD1 EML5 PAPOLB MTCL1
MIXL1 RAB8B MMP27 IL12RB2 ADD1 FAM156B SLC25A14 KRT3 GDE1 AGAP2 VTCN1 SCRN2 MAP3K7 PEX7 FAM47C TPD52 C2CD2L OR4K13 SLIT3 MEF2B RFXANK BORCS8-MEF2B PPP2CA NRIP3 LIMD2
DOC2A B4GALNT2 RSPH9 CHST12 TMEM150B NT5M LAMC2 STYXL2 SUGP1 BOP1 YBX1 CIBAR1 FAM219B THY1 ETV7 MED27 MAPRE3 GRID2IP ATP1A4 TCEANC OR4S1 NME4 RNF128 C1QTNF9 CSNK1G3
SAFB2 ZNF775 AIF1 CYP21A2 BTNL3 GCC2 ZNF32 SREBF2 FRAT2 CLEC4C KCNJ18 SMOX FAM163A AHNAK B3GLCT UBE2E3 SHLD2 PNPLA5 TM4SF20 PCDHB5 HLA-DQA2 ABCC4 GPR45 MRLN F2RL3
PKIA CFAP298 CFAP298-TCP10L CDCA5 ZFPL1 MAGEC2 COQ4 HGFAC MTFP1 COX6B2 OR6C74 ATP5MC3 SOWAHB PCDHA4 DIO2 CORO1A FAHD2A FASTKD3 NFKBIA ECM1 TMEM186 KANK4 RPS15 LTO1 PAGR1
COMMD9 TMEM109 PDCL2 SCFD2 TSPAN10 PDE1C LRRC1 S100A13 LSG1 BPIFB1 ABHD14A-ACY1 PPIL4 CHMP2B EGFL8 SSTR3 SIRT6 ANKRD24 COLEC11 ERMP1 SSX4 TK1 AFMID BLK GFOD2 LAMB1
MRPS16 LRRC41 ZNF117 ERV3-1 IRX4 LY6G5C FIBP KRT34 TRA2B HTR7 WDR45 GPR143 DYSF FNDC1 GAL3ST3 SPIN3 OTOP1 CALR SUMO2 CEP95 CRAT GPRC6A SLC25A39 ATP5F1D KIAA1328
IP6K1 DHCR7 THAP12 GVQW3 CLDN10 TAS2R41 CHRNB1 SMAD7 FAM220A SMIM10L3 RPS5 TRIM26 OGFR CALM3 UBAP2 SEZ6 RAB13 STS SPMIP2 DCUN1D4 HSF5 ATG9B MUL1 SREK1IP1 DNM2
LILRA2 DNAH1 NAA40 ARL3 SFXN2 RTL4 PTX4 ATP6V1G1 PRAMEF2 CRYBB3 MUCL3 FYCO1 DYRK3 DDB2 ASMT SEC14L2 USF3 RLN2 ETV3 FBXW10 MOCS1 EIF2D GUF1 COLEC10 YIPF7
CCDC184 GMNN SYT15 TMEM164 CNOT6 ATG12 L1TD1 TUBB8B GINS4 CNIH4 CTDNEP1 ABCA9 DAGLB KDELR2 ZNF766 SPIN2A MEIS2 FARSB FANCG FXYD1 NPL MMP11 SFXN5 PTPRK KLHDC10
GJC3 FRMD4A MYH13 CYP27A1 NOA1 MALL CSGALNACT2 GP1BB ADAMTS4 ZFP3 SMCHD1 AVPR1B SAGE1 PLAAT2 BFAR PARN CDC25C H2AP RPL23A ZNF510 ARMCX4 KRTAP6-1 HOOK1 HLA-DPA1 NFATC2
OBP2B MMP9 GNB3 HSH2D SYVN1 PDE6G CYP4F22 YTHDC2 PAX1 TRMT112 SPOUT1 CD80 ACBD3 FAM237A PNPLA3 CES5A LRRC72 UTS2B UBE2D3 BOD1 CARNMT1 HS3ST1 SPRTN TRAF7 STRIP1
HNRNPUL1 NBEA PRR20G C1QL1 EPB41L1 KCNAB1 GK5 SCIN CYP4F8 LY6G6C PSMB4 SIVA1 LRRFIP2 COX7A2 IL22 CALCOCO2 PACSIN2 TIMM17A HES6 FGF14 OR5P3 MCTP2 PCDHB11 F5 KRT5
KMT2A CIB3 MYH10 PLA2G4B CLDN19 PANX3 NKD1 HIF3A COIL SLC44A4 PGC CWC25 FAM47E-STBD1 APOC3 CCDC142 GPR62 CYTIP NMU ACTG2 VRTN ABCD4 INSL6 ZNF433 ZNF765 HIGD2A
MSANTD4 NEIL1 BOLA2B RPP14 HTD2 WDR54 CA7 PCNX1 NPDC1 IL17C OR2AE1 PABIR3 MRPL37 DDRGK1 CRYGD CCNH P4HTM PPIAP39 PLEKHJ1 PIGM ASB2 KRTAP21-1 GTF2H1 FARP2 POLR2D
DDX41 CH25H CTDSP1 VXN VDAC1 CMTM1 LAP3 UNC79 BTBD7 APLP1 CEP162 KLHDC1 ARHGDIB PLP2 OVOL2 SKI IRAK3 PRAMEF20 MGRN1 EP400 MVD TP53INP1 ZFP92 XAGE2 C8G
CDC27 TMEM80 JAK1 SMIM22 SEPTIN12 OR5A2 LHX8 EVI5L SLC6A4 GLDN KRTAP10-3 XPC TMED2 ACP6 TREX1 PLEKHH3 DNPH1 CABYR RHOC HSPB9 S100A6 PTH1R RNF114 DHX36 OXR1
IPPK TIFA NDUFA9 AKAP3 ZNF706 IGIP TENT5B BPIFB3 GNMT PCTP PLIN1 WAS GABPB1 CRIP3 IQCF3 CLEC1B SNRPG HCFC1R1 GARIN1A KASH5 MLH1 EPM2AIP1 ESPNL RHBDL3 VSX2
EDDM3A C6orf89 LMNTD2 BCAN CPLX2 SLC67A1 FAM221A TMEM198 GJB6 SEMA3B UBE2C PDIK1L MKS1 GJA1 OR4X2 ABCG4 SIGLEC16 ZNF74 FOLH1 CTSF LHFPL6 NRBP2 PCMTD2 RBL2 HRCT1

Gene list: ATF6
activating transcription factor 6. This gene encodes a transcription factor that activates target genes for the unfolded protein response (UPR) during endoplasmic reticulum (ER) stress. Although it is a transcription factor, this protein is unusual in that it is synthesized as a transmembrane protein that is embedded in the ER. It functions as an ER stress sensor/transducer, and following ER stress-induced proteolysis, it functions as a nuclear transcription factor via a cis-acting ER stress response element (ERSE) that is present in the promoters of genes encoding ER chaperones. This protein has been identified as a survival factor for quiescent but not proliferative squamous carcinoma cells. There have been conflicting reports about the association of polymorphisms in this gene with diabetes in different populations, but another polymorphism has been associated with increased plasma cholesterol levels. This gene is also thought to be a potential therapeutic target for cystic fibrosis. [provided by RefSeq, Aug 2011] (NCBI Entrez Gene Database, 22926)
Link: https://ncbi.nlm.nih.gov/gene/22926
